Organism: Schizosaccharomyces pombe
Source: PomBase single-locus phenotype annotations

Genes whose perturbation gives this phenotype (1):
- elg1 (DNA replication factor C complex subunit Elg1): elg1delta (deletion, microscopy) PMID:31149897

Phenotype: decreased number of Rad51 foci at mitotic DNA replication fork barriers
A cell phenotype observed in the vegetative growth phase of the life cycle in which the number of sites at which the protein Rad51 accumulates at or near replication fork barriers is lower than normal.
Identifier: FYPO:0006925
Synonyms: reduced number of Rad51 foci at mitotic DNA replication fork barriers
Parent terms: is a abnormal cellular physical quality phenotype during vegetative growth
